Organism: Homo sapiens
Source: Harmonizome dataset DepMap CRISPR Gene Dependency
Set type: cell line
Association: gene-cell line associations by sensitivity of cell line to gene knockdown
Measurement: relative cell proliferation

Genes (284):
OTULIN, EDAR, CRYBB1, FRMD4A, DNAJC14, AXL, ATP2A3, GNAI2, TRIO, KRT4, INHA, GPR150, SP5, ANKRD33, FNDC3B, BHMT2, FREM2, STON2, PSD, ITGA4, CCDC184, TNRC6C, IKZF4, KCNT1, CCM2L,
ROS1, FMNL3, KCNJ3, TM4SF4, PDE8B, TULP4, ADCY8, TASOR2, TPPP, BBS1, AQP6, MLLT6, HOXD11, PARD6A, RAB39B, KRT77, TBC1D8, GPRIN2, HECTD2, RAPH1, DGKZ, PLA2G4D, NR2F6, PELI3, DNAH5,
HECA, SSBP4, RPL3L, DOCK5, NAP1L2, CD44, CD248, POSTN, ABCA4, ATG3, MAP3K19, TNS3, OR6C2, LYSET, MELK, AKAP7, DLG5, MOB3C, ZNF12, MS4A5, RNF17, KIFC3, CDC42EP1, NGF, PDE4C,
HOMER3, C6orf15, IP6K3, CRK, SH2D3C, BLTP3A, FAIM2, PSD4, BRICD5, CAPN2, LIMK1, HOXA9, CPNE5, KRT86, ZNF532, KIF21B, SPTBN4, PRSS35, NT5DC2, TAPBPL, ARL5C, PPFIA1, KRT79, ASIC1, MARK3,
ZDHHC11, ZBTB39, FOXI2, CRYGN, DNAH10, SLC13A3, VIPR2, PTGIR, SAMD14, SLC2A11, HOXC6, C1QTNF4, LUZP2, TBC1D24, AMDHD1, STX11, RP1, SLITRK2, CYP11B1, NR4A1, PYGM, TMX4, ABHD18, ARHGEF38, SFTPB,
PLK2, TAMALIN, NXPH3, PTPRA, AGBL2, IGSF3, PKN3, CA7, TDRD6, TMEM8B, TKFC, BIN1, TRAM2, FAM81B, MS4A15, TRPV5, HRH4, PHACTR4, ALKBH6, CDH23, YY2, LORICRIN, KY, CRLF1, SGSM1,
CRHR1, INSRR, SLC22A7, NEURL4, SLITRK4, SCN4A, PSRC1, LMBR1, ZEB1, FUS, SLC4A5, MFHAS1, MESP1, NCR3, OSBP2, MADD, ZYG11B, ELMO2, AFAP1L2, ZFP92, NRXN2, SP6, TARBP2, ZSWIM5, CIMIP2A,
ADRM1, MAG, CATSPER1, BCAR1, PPP1R1A, EPHB1, OR4B1, SUGP2, XPO6, SLC13A5, NHLRC1, MDFI, MYO6, FAM43B, CSDE1, TAF4, AMER2, SEMA5B, GRM4, GJD2, STXBP1, DACT1, TRHR, NLGN2, SLC2A4,
PRR15, CCL14, PDS5A, CACFD1, REEP2, AURKC, CSMD1, VDR, STK11, TENT4A, MACROH2A1, C16orf86, OR5B12, ZNF497, NPR1, UNC5A, LRRC14, BICDL2, CCDC51, EHD3, GNB1, NLGN1, RAB40A, ADRA1D, NR0B2,
RDH5, SNPH, EPHB2, CD164L2, PKD2L1, CCDC88B, SOWAHB, AMIGO1, EPB42, TIPARP, DNAJB13, RANBP10, DAZAP1, CXXC4, SMPD4, OPTC, CCDC74B, AKAP11, KCNA1, SIRPB1, APIP, SLMAP, SLC51B, LZTS2, BRMS1,
ADAM11, ERF, KDSR, MAPKBP1, ZNF236, GNA14, ZNF318, MARCO, CCDC126, SLC25A45, TEAD4, COL28A1, PSAPL1, EDA2R, CLIC5, KRT33A, OBSCN, REM1, IL36A, NAP1L5, RPL41, OR4A5, OR2S2, MS4A4A, NPAS4,
COL4A5, ZC3H12B, MYOM3, WWTR1, AIPL1, CABP4, GFUS, STK38L, DLGAP2

Gene set: PK45H
Pancreatic Adenocarcinoma cell line (Cancer Dependency Map)
Link: https://depmap.org/portal/cell_line/ACH-000468
